# lead ion transport (GO:0015692)

Organism: Mus musculus
Source: miEAA, GO Annotations indirect mature

microRNAs (17):
mmu-miR-1193-5p mmu-miR-132-3p mmu-miR-15a-5p mmu-miR-1839-5p mmu-miR-1967 mmu-miR-212-3p mmu-miR-298-5p mmu-miR-329-3p mmu-miR-362-3p mmu-miR-379-5p mmu-miR-466f-3p mmu-miR-466i-3p mmu-miR-467f mmu-miR-582-5p mmu-miR-669f-3p mmu-miR-709 mmu-miR-804
